GAGAUGA
Homo sapiens, miEAA, miRBase Seed family mature

microRNAs (3):
hsa-miR-143-3p hsa-miR-4770 hsa-miR-6088
